Relations of Homo sapiens SUMO1P1 in curated interaction databases, through Pathway Commons

SUMO1P1 interacts with ACTN3 (BioGRID) [PMID 25416956]; ALK (IntAct/BioGRID) [PMID 35384245]; ARK2N (IntAct/BioGRID) [PMID 25416956]; AXIN1 (IntAct/BioGRID) [PMID 26871637]; CKS1B (IntAct/BioGRID) [PMID 25416956]; EDARADD (IntAct/BioGRID) [PMID 25416956]; EPHA3 (IntAct/BioGRID) [PMID 35384245]; ESRRG (IntAct/BioGRID) [PMID 25416956]; FAM118B (IntAct/BioGRID) [PMID 25416956]; FAM200A (IntAct/BioGRID) [PMID 25416956]; FHL2 (BioGRID) [PMID 21516116]; FKBP6 (IntAct/BioGRID) [PMID 25416956, 25910212]; GAPDHS (BioGRID) [PMID 33961781]; GMCL1 (IntAct/BioGRID) [PMID 25416956]; HGS (IntAct) [PMID 30886144]; HNRNPC (IntAct/BioGRID) [PMID 25416956]; KRTAP9-2 (IntAct/BioGRID) [PMID 25416956]; L3MBTL3 (IntAct/BioGRID) [PMID 25416956]; LCE2A (IntAct/BioGRID) [PMID 25416956]; LCE2D (IntAct/BioGRID) [PMID 25416956]; MAPK1IP1L (IntAct/BioGRID) [PMID 25416956]; NAB2 (IntAct/BioGRID) [PMID 25416956]; NTRK1 (IntAct/BioGRID) [PMID 35384245]; PHC1 (BioGRID) [PMID 25416956]; PIAS1 (IntAct/BioGRID) [PMID 27107012].
SUMO1P1 interacts with PIAS2 (IntAct/BioGRID) [PMID 21516116, 25416956]; PTRHD1 (BioGRID) [PMID 33961781]; ROS1 (IntAct/BioGRID) [PMID 35384245]; SATB1 (IntAct/BioGRID) [PMID 25416956]; SETBP1 (IntAct/BioGRID) [PMID 25416956]; SOX5 (IntAct/BioGRID) [PMID 25416956]; SP100 (IntAct) [PMID 30886144]; STX1A (IntAct/BioGRID) [PMID 24722188]; STYK1 (IntAct/BioGRID) [PMID 35384245]; SUMO1 (IntAct/BioGRID) [PMID 25416956]; TRAF2 (IntAct/BioGRID) [PMID 25416956]; TRIM23 (IntAct/BioGRID) [PMID 25416956]; UBA2 (IntAct/BioGRID) [PMID 25416956]; UBE2I (IntAct/BioGRID) [PMID 25416956]; ZBTB26 (IntAct/BioGRID) [PMID 25416956]; ZBTB6 (IntAct/BioGRID) [PMID 25416956]; ZNRD2 (IntAct/BioGRID) [PMID 25416956].